# nitroglycerin

Organism: Homo sapiens
Source: DSigDB
Evidence: text mining of abstracts

Genes named with it (162):
- NONO: PMID 20048054, 22091865, 22091865, 21170051, 21170051, 20829124
- REG1A (regenerating family member 1 alpha): PMID 23965452, 21691801, 23022695, 21246036, 24796351, 22839724
- CD4: PMID 23686123, 20351191, 24280888, 20205786, 22371831, 24891923
- POLD4: PMID 20044580, 24701541, 24269544, 21054844, 24734010, 22415218
- PNMA2: PMID 24590519, 23942630, 24046825, 21189764, 23724549, 21734955
- HSD17B4: PMID 22179079, 24529122, 24082695, 22450868, 23529992
- CSF2RA: PMID 20559642, 21408021, 21351110, 23834924, 22465477, 25015797
- NELFCD: PMID 22659679, 20591070, 24733847, 21544941, 21087216
- FGF13: PMID 22545917, 22545917, 21032901, 22268520, 22268520
- HSPA4: PMID 20493581, 20237159, 24949977, 20959453, 20796173, 24265268
- STATH: PMID 20345857, 22405517, 20698129, 23784689, 20457113, 21277417
- TCP1: PMID 22499130, 21342385, 19640245, 21780278, 23885524, 20499055
- GPX1: PMID 21990225, 24035113, 21647668, 20370536, 21028942, 19735304
- ROCK1: PMID 22509539, 21454541, 19779767, 19779767, 22122966
- ETFB: PMID 20364337, 22567441, 20401642, 22769420, 20572857, 20410810
- ISCU: PMID 19515121, 24136226, 24083319, 21049984, 21049984
- DLD: PMID 22891750, 20737954, 22641496, 22241843, 22128878
- CDKN2A: PMID 21963362, 22429295, 22429295, 24051147, 23706276, 21484923
- PCNA: PMID 23454046, 19156551, 24289615, 23434055, 23434055, 20412454
- IGLL3P: PMID 21526031, 23964483, 22442542, 22760426, 21218090, 21519488
- ATP8A2: PMID 20108228, 21443939, 24947016, 20074809, 24949977, 24660900
- ALB: PMID 24136194, 22734775, 24813111, 19800817, 21997255, 20518931
- TP53: PMID 20729466, 20412398, 24829730, 22654367, 22705326, 20678839
- DSG3: PMID 22716123, 25053056, 24090741, 21453255, 20738839, 23960761
- MMP9: PMID 24640689, 21766372, 21766372, 23435195, 23435195, 24351915
- KNG1: PMID 21039754, 22450535, 20511677, 22351084, 21811393, 23429763
- AWAT2 (acyl-CoA wax alcohol acyltransferase 2): PMID 21309720, 21647892, 22252900, 22668709, 24920962
- MMP2: PMID 23405233, 19926918, 24640689, 23013480, 24591757, 24591757
- XDH: PMID 23992820, 23319593, 20543077, 24126565, 21597236
- CD34: PMID 21876736, 20225788, 20526260, 20505189, 22769420, 23097570
- CANX: PMID 22414046, 24554857, 21814359, 22026005, 22540005, 22509115
- H19: PMID 20699328, 24115305, 24550765, 22016308, 22989232, 22808284
- EREG: PMID 25067956, 23155396, 24622940, 23900261, 22324946, 22580635
- USO1: PMID 23500744, 22843111, 22403347, 22151947, 24930933, 21252216
- CASP3: PMID 23803090, 22340569, 22451931, 22776109, 22473799, 24617451
- TNF: PMID 19793062, 20513169, 20513169, 22171008, 20072151, 21959453
- HTT: PMID 20018225, 20018225, 21556276, 21556276, 20553751, 23789884
- SLN: PMID 22443536, 23180964, 22452408, 22237667, 22167415
- AKR1B1: PMID 22516899, 20659693, 24758365, 22899854, 20661446
- TCOF1: PMID 21756922, 20688817, 24231251, 19751963, 20959453, 20959453
- F9: PMID 21484923, 21865371, 21811393, 21953860, 23429763, 24332158
- KRT10: PMID 24608215, 24285986, 22747944, 22747944, 23876858, 20428817
- CMPK1: PMID 22405601, 25009027, 21545355, 24227850, 24734010
- TMED2: PMID 24857971, 22204304, 21219331, 21219331, 23893110, 23101395
- PPARG: PMID 19926918, 22537315, 22410553, 24836861, 21677486, 21584715
- HERC2: PMID 22676927, 20401642, 23969921, 20237984, 22214521
- INS: PMID 20210676, 23393274, 22405987, 23493823, 19781818, 21114602
- PRDX2: PMID 22013047, 20139002, 20402590, 22552999, 23069757, 21967774
- RHO: PMID 21842537, 20173714, 23668549, 24793737, 22743316, 21816771
- APEX1: PMID 22344342, 23724201, 20089060, 20850372, 23341835, 24053728
- SART3: PMID 20206340, 21801296, 25089280, 20195915, 20632059, 24892111
- S100A1: PMID 22191789, 21600742, 21908336, 20401642, 24139994
- EGFR: PMID 20606093, 20678839, 21391738, 21636548, 22806877
- NKX2-1: PMID 22277657, 19821154, 20164256, 20880838, 22504172
- IGF2: PMID 22433799, 20699328, 22989232, 22989232, 22989232, 22808284
- EVA1C: PMID 23998278, 21876114, 21444261, 21854544, 22383063, 21131233
- ATP1A3: PMID 25018332, 20546822, 20132808, 22144828, 22371831
- ACE: PMID 24406276, 20798657, 23088862, 22137198, 25078369, 20625946
- AHSA1: PMID 20837488, 23396352, 23977182, 22155720, 23741051, 20880838
- DECR1: PMID 23319593, 24396568, 22427495, 23587908, 23793290, 21757654
- BDNF-AS: PMID 20553751, 24454754, 20738408, 20738408, 24136226, 22268520
- PRRT2: PMID 21454541, 21811393, 23429763, 21919888, 22266491, 23254377
- PTGS1: PMID 22581250, 21036479, 21492194, 22942274, 22942274, 22039321
- CKAP4: PMID 21941360, 24524001, 21908336, 20303044, 24446021, 23638226
- ESR1: PMID 20656393, 22074947, 22677230, 22016308, 23900261, 20847343
- TLR4: PMID 21705416, 21544941, 21087216, 22809755, 22809755
- NR3C1: PMID 20237159, 22649790, 24949977, 23155396, 23686112, 21853119
- FXN: PMID 22189081, 24463479, 20675166, 20675166, 23691127, 23691127
- PPT1: PMID 20538779, 20538779, 24693369, 24331392, 21811393, 23429763
- CXXC1: PMID 23124894, 20572923, 20572923, 21194993, 21488756, 21488756
- OPTN: PMID 21719345, 23294143, 21800313, 25015797, 22537315, 20237982
- KRT13: PMID 24608215, 20044580, 22387131, 22612601, 22747944, 23876858
- GFAP: PMID 22488673, 21054844, 20237984, 24136226, 22843913
- SH3PXD2A: PMID 22768875, 20890086, 22495764, 23726690, 21795749, 24851635
- MED12: PMID 24583315, 19529939, 20206340, 23695182, 24592282, 24680742
- EMCN: PMID 23551209, 22112028, 23278550, 22338966, 19735440, 23749762
- CEACAM1: PMID 20572923, 22678770, 22169169, 23013480, 21435543
- SLC6A3: PMID 20146095, 20960275, 20960275, 22348020, 23407357, 20421851
- MMEL1 (membrane metalloendopeptidase like 1): PMID 23444121, 21936966, 21936966, 21767397, 21767397
- LEP: PMID 20210676, 20176064, 24051404, 23261168, 23529992
- VWF: PMID 20093683, 21118164, 21088253, 21378155, 20459625, 24957149
- CALCA: PMID 22652383, 23098803, 21480950, 20173638, 21331665, 22909898
- CAD: PMID 20537737, 22723158, 21185905, 24168898, 23890960, 23025489
- SETD2 (SET domain containing 2, histone lysine methyltransferase): PMID 22006996, 22676927, 23413029, 24336068, 20405315, 23063551
- FAAH: PMID 24711448, 19515121, 23413029, 24083319, 21049984
- BTF3P11: PMID 22190806, 22754911, 22754911, 20635668, 22338419, 24795522
- EDN1: PMID 23510366, 24401240, 24401240, 21811393, 23429763, 23448392
- SIL1: PMID 21114766, 24758365, 19757149, 22288877, 20087398, 20518947
- TACR2: PMID 21152404, 20146095, 22584505, 20473794, 20473794, 21063133
- MPO: PMID 21724624, 21724624, 23716964, 21990225, 20730544, 24035113
- AURKB: PMID 20237159, 22668709, 20880838, 20676680, 21968922, 22920906
- OVGP1: PMID 21194732, 24706554, 20572857, 22338966, 23448392
- DES: PMID 24907516, 22488673, 23798845, 20526260, 22567441, 22846364
- EFEMP2: PMID 22974720, 22974720, 21655939, 21655939, 21295556, 24861434
- PITX1: PMID 24622940, 20136704, 25045683, 22324946, 24323963
- IFNG: PMID 20072151, 22792813, 20591070, 24891923, 20841992
- ELF3: PMID 24577822, 22288915, 21484923, 22210229, 19458912, 23726989
- IL4: PMID 22127598, 21644211, 21644211, 21336991, 22537315
- CDT1: PMID 24576264, 22329447, 22998209, 22998209, 23063551
- AGT: PMID 20441782, 20397686, 21963436, 21963436, 22450535, 24385449
- DDR2: PMID 24222824, 20044580, 23321580, 21885977, 24533444, 20412454
- PR@: PMID 21169461, 24090893, 21895008, 24462464, 20962724, 24111528
- SERPINB3: PMID 21163622, 21761416, 24051147, 23706276, 24762506, 20428817
- ARSA: PMID 22412771, 22495082, 24829737, 24803758, 22148087, 20532067
- TFRC: PMID 21219331, 22965839, 22965839, 22965839, 21953860
- CYGB: PMID 20117323, 25102794, 23426652, 24048716, 23596058, 22044346
- COX8C: PMID 23071065, 21303440, 21492194, 22134298, 24957149, 21451212
- IGHV3-16: PMID 22660220, 21843791, 20850372, 22291790, 20049629, 23538096
- IGLL2P: PMID 22930695, 20584171, 23307068, 19359228, 23724549
- PRSS3: PMID 22967518, 21766372, 21436316, 21436316, 21495883
- NSG1: PMID 20362222, 23104268, 24701541, 25100434, 21294050
- BCL2: PMID 23997485, 23803090, 22747515, 22340569, 23669203, 21086748
- CYREN: PMID 24872449, 21548543, 22649258, 21710288, 23523801, 21629853
- SLC25A16: PMID 21873585, 21150931, 22339303, 22989539, 23600651, 22204701
- CYLD: PMID 20211207, 21240574, 22237667, 23066479, 21883294
- TRAPPC9 (trafficking protein particle complex subunit 9): PMID 23246590, 24837453, 23668842, 24063767, 23928054, 20518931
- HRAS: PMID 23179754, 23566772, 21636548, 22753870, 20979192
- TSC1: PMID 20933124, 23245584, 22928647, 24373378, 20462409, 23146303
- IGLL1: PMID 20859478, 22945709, 22726935, 20210676, 22507972, 24839769
- HSD11B1: PMID 19757149, 24098709, 25020504, 24051404, 24762506
- IL1B: PMID 21032901, 22540356, 20378014, 21414132, 21883476
- PALS2: PMID 22047549, 21295556, 21295556, 19926918, 20847343
- ATP1B1: PMID 20140477, 20837488, 23396352, 24660900, 21170051, 20349287
- ABCA1: PMID 21963362, 21245212, 22340569, 21454541, 22627996
- ALDH1B1: PMID 23224332, 22909898, 21506955, 20072908, 23546291, 23546291
- AHR: PMID 22759865, 24289088, 21323770, 23477502, 23477502, 20829355
- KRT6B: PMID 21198897, 23585866, 21802815, 21247373, 20303044, 23876858
- CDC37: PMID 21889547, 22155720, 24265268, 20226165, 23741051, 20880838
- VEGFA: PMID 22434941, 22472086, 23453034, 24950365, 24510321, 22983718
- SLC25A20: PMID 21212965, 23600651, 24157631, 23201725, 23733398, 20968040
- SLC7A1: PMID 22341065, 24624825, 21981312, 22079426, 21990225, 23841815
- FLT3LG: PMID 23082390, 21486618, 22624765, 23534006, 23875083, 24910690
- MZB1: PMID 22245521, 22245521, 22245521, 22033344, 22033344
- KRT14: PMID 24608215, 23538640, 22747944, 21908336, 20303044, 23876858
- KRIT1: PMID 22723158, 24168898, 23890960, 23025489, 25024839, 24918366
- CSN2: PMID 22762174, 24554851, 21851353, 22652211, 24935482, 20383545
- ISYNA1: PMID 20493581, 22414378, 24019803, 22997835, 22055874, 22055874
- SHBG (sex hormone binding globulin): PMID 24082695, 22450868, 22980854, 20973682, 23529992
- HBB (hemoglobin subunit beta): PMID 24392965, 23557864, 24378619, 21533134, 22352839, 23603766
- CFB: PMID 24622436, 24200645, 21038754, 23539256, 24700467, 23806032
- PHB2: PMID 20362222, 24701541, 23893998, 21947838, 21054844
- IL10: PMID 21527907, 22127598, 22425265, 22425265, 20351191, 20822027
- VIM: PMID 22662006, 23997485, 23798856, 22040611, 23840210, 20225788
- CYCS: PMID 20525945, 19458912, 19779767, 23394443, 20438629
- PHETA1: PMID 22443536, 20855204, 22967518, 23690034, 20973682, 24854864
- RUNX2: PMID 21203734, 23965452, 22678770, 22824826, 23448392
- DNAJB1: PMID 21889547, 21533148, 24694366, 21968922, 20618441
- CCN2 (cellular communication network factor 2): PMID 21953860, 21953860, 22415218, 22415218, 22415218
- BMP4: PMID 22191848, 23237431, 23538640, 20959141, 20959141
- CYP2C8 (cytochrome P450 family 2 subfamily C member 8): PMID 24270552, 23193996, 22676199, 20117323, 24778563, 24778563
- DSC2: PMID 22945713, 21240574, 23121942, 22204701, 23960773, 24754015
- GCG: PMID 23451821, 23451821, 21218090, 21218090, 19473824, 19473824
- IL27: PMID 20351191, 23316201, 21087216, 21087216, 21087216, 21087216
- GSTT1: PMID 21843791, 20850372, 22291790, 20049629, 21656129, 22633257
- HPD: PMID 22858704, 24650198, 21285375, 23741051, 24733847, 23621001
- GGH: PMID 21461677, 22946279, 20960275, 23205180, 20580999, 20580999
- TPPP3: PMID 21726389, 22405601, 24227850, 23893998, 24613657
- IL6: PMID 22985774, 21719345, 21336991, 21576282, 21576282, 20822027
- PLXNA3: PMID 20711165, 24745064, 21843027, 20056439, 23611005, 22777167
- F3: PMID 20093683, 21303440, 21799398, 24219832, 24957149
- GLI2: PMID 21156214, 24332158, 24613657, 19836459, 24083319, 21049984
- ATP6V0A2: PMID 20186797, 23488326, 20505189, 20505189, 22753870
